Organism: Homo sapiens
Source: ChEA3 tissue library, lung
Content: genes co-expressed with the factor in samples of this tissue

Co-expressed genes (300):
SMG1P3, SMG1P5, BIRC6, VPS13A, PSMD10P1, VMP1, NFAT5, RAB11FIP1P1, SMG1, CPLANE1, CTD-2146O16.1, TAS2R3, ANKRD36, RP11-367O10.1, RP11-470B22.1, AP000769.1, AC004022.8, AC018463.4, SF3A3P1, THADA, MKLN1, OR13H1, OR13K1P, GPR135, NBEA,
NDUFB4P2, RP11-274J7.3, USP34, TAS2R50, CDY5P, CDY9P, RP5-1049G16.4, NDUFS5P1, TAS2R19, KANSL1, GEN1, KYNU, SLCO1C1, CCNT2, RBM17P2, SYNE2, NBPF22P, SPICE1, TAS2R30, TAS2R20, TAS2R63P, OR1AA1P, LRRC37A2, SREK1, ABCC2,
ZNF507, LDHAL6B, RALGAPA1P1, SCAND3P1, NF1, AC073109.2, EID3, MTUS1, ALMS1, DDX18P5, STAG3L5P, AGFG1, NPIPB9, AC003989.4, ZNF658B, TAS2R18P, ATR, ZNF780B, AOPEP, LGSN, ANKRD18A, RPL6P7, GPR52, VPS13C, CTD-2571E19.3,
KCTD9P1, DNHD1, SETD5, MAPK6P3, RBM12B, DENND11, RP11-767L7.1, SPDYE16, TYRO3P, RP11-513D4.1, RP11-289A15.1, TRPM7, CNTNAP3B, MON2, NCOR1, RP11-619A10.1, POGLUT2P1, PDE4D, SMG1P1, RP11-357E16.1, SNX18P3, RP3-406A7.5, ZFC3H1, CEP192, TAS2R46,
RNF213, RPL31P20, PROB1, RP11-745H7.1, SMAD2, ZNF75BP, AKR1C1, RP3-407E4.4, AKR1C2, RPL12P20, ARHGEF28, BMS1P22, GABRE, EDRF1, RP1-154J13.2, SPATA31G1, PRPF3, ZNF442, ATM, ALDH7A1P1, INVS, ZNF782, HERC2P2, GCFC2, ALOX12P2,
ATAD2B, CLDN20, OGT, SPDYE2, WDR33, ERCC6L2, DMXL2, ADAMTS10, SLCO1B3, RICTOR, RBM17P3, GPATCH2L, DDI1, PAXBP1, FANCC, NAA25, MYSM1, TCERG1, YBX1P7, BDP1, RPL3P6, MPHOSPH9, TAS2R31, SFR1P1, DMTF1,
CNTNAP3, LRRC37A4P, RP11-631M21.7, TBC1D8, PHF20L1, HECTD4, TMEM161B, RP11-639F1.3, DUXAP9, PIKFYVE, VPS13B, FBXW8, MED28P6, ZBED6, NUFIP2, ANKRD26, AC007742.3, ELOCP26, FNBP4, KNTC1, CNTNAP3P2, NKTR, CTD-2010I16.1, RP11-343C2.10, RBM33,
RP11-415D17.1, RP11-30L15.4, STAG3, RBM39, THOC2, RIF1, RP11-1070B7.3, MYO19, RP3-407E4.3, ZNF518A, DIP2C-AS1, PRSS48, RP11-241F15.10, ICE2, DIS3L2, ZNF514, LHX4, RP11-288K12.1, JAKMIP3, AHI1, GLIS3, DNAH14, BTAF1, BMS1P1, MDM4,
UBR4, LIG3, PTCD3, POLR2J3, SNX18P1Y, RTTN, TEX55, CHD9, BRWD1, EIF3FP1, RYKP1, FLVCR1, ACACA, AGGF1P2, NCOA3, PDE10A, YTHDC2, RP11-98J23.1, TRA2B, TUT4, DNM1, LRIG2, RP11-426K3.1, ZNF594, ANKRD36B,
MAMDC4, PRDX3P4, BMP2KL, DST, ST6GAL2, FGD6, EHBP1, CEP295, ASH1L, PFN1P2, POU2F1, TIA1, ZNF407, ABCC3, ATRX, CCDC57, RANBP17, FSD1L, CREBZF, OR11H3P, RP11-188C12.2, CTD-2339M3.1, N4BP2L2, ANKRD20A5P, RP11-56B16.1,
RP11-443F16.1, NANOGP6, AADACP1, WDR27, RP11-419L9.1, TTC21B, FBXO22, CCDC14, BOD1L1, RP11-474L11.5, PPP1R9A, SMC6, HELLS, SP3, RP11-219A15.1, BPTF, PTBP2, PHIP, GJA6P, ZDBF2, NRDE2, MARCKSL1P1, LRRC37A3, ABCA5, BAZ2B,
ZNF767P, MARCHF7, NANOGP5, NOTCH2NLA, BP-21264C1.1, CEP290, RP11-214J9.1, RP11-829H16.5, REV1, L3HYPDH, CTD-2540L5.9, ZNF248, SPDYE5, RP11-241F15.1, UBN2, FARP2, ACAD10, PCDHA8, PCDHA6, NAPEPLD, TXLNGY, GCC2, WRN, CRYZP1, AC007000.10

Transcription factor: ZNF207 (zinc finger protein 207)
